# GO0010369 chromocenter

Organism: Homo sapiens
Source: miEAA, miRWalk GO mature

microRNAs (24):
- hsa-let-7b-5p
- hsa-let-7e-5p
- hsa-miR-1-3p
- hsa-miR-103a-3p
- hsa-miR-10b-5p
- hsa-miR-16-5p
- hsa-miR-186-5p
- hsa-miR-192-5p
- hsa-miR-193b-3p
- hsa-miR-197-3p
- hsa-miR-210-3p
- hsa-miR-215-5p
- hsa-miR-26b-5p
- hsa-miR-320a-3p
- hsa-miR-339-5p
- hsa-miR-342-3p
- hsa-miR-423-5p
- hsa-miR-484
- hsa-miR-532-3p
- hsa-miR-590-3p
- hsa-miR-744-5p
- hsa-miR-877-3p
- hsa-miR-92a-3p
- hsa-miR-98-5p
